GO term: glucagon-like peptide 1 receptor activity
Species: Xenopus tropicalis
Database: Gene Ontology annotations
Description: Combining with glucagon-like peptide 1 and transmitting the signal across the membrane by activating an associated G-protein.
Identifier: GO:0044508
Parent terms: is a G protein-coupled peptide receptor activity
Aspect: molecular function
Evidence codes: IBA biological aspect of ancestor; IEA electronic annotation

Genes annotated directly (1):
- glp1r (glucagon like peptide 1 receptor): enables, IEA; IBA
